Organism: Drosophila melanogaster
Source: FlyEnrichr library GO Biological Process GeneRIF
Set type: genes linked to the term through PubMed papers that mention both

Genes (10):
- arm (armadillo)
- CycE (Cyclin E)
- lbe (ladybird early)
- vg (vestigial)
- N (Notch)
- ewg (erect wing)
- Rab11 (Rab11)
- Myc (Myc)
- rols (rolling pebbles)
- wg (wingless)

Gene set: myoblast proliferation (GO:0051450)
